# abnormality of cardiac morphology

Organism: Homo sapiens
Source: Harmonizome dataset HPO Gene-Disease Associations
Set type: phenotype
Association: gene-phenotype associations by mapping disease genes to disease phenotypes
Measurement: association by data aggregation

An abnormality of the heart. (Human Phenotype Ontology, HP_0001627)

Genes (782):
A2ML1, AARS2, ABCA1, ABCC6, ABCC9, ABCD3, ABCD4, ACAD8, ACAD9, ACADS, ACADVL, ACSL4, ACTA1, ACTB, ACTC1, ACTG2, ACTN2, ACVR2B, ADAMTS10, ADAMTSL2, ADCY5, ADK, ADNP, AGA, AGGF1,
AGK, AGL, AGPAT2, AHCY, AHI1, AIP, AKT1, AKT3, ALG1, ALMS1, ALX3, AMER1, AMMECR1, ANK1, ANKRD11, ANKS6, ANOS1, ARHGAP31, ARID1A, ARID1B, ARL13B, ARL2BP, ARL6, ARSB, ARVCF,
ARX, ASXL1, ATIC, ATP5F1E, ATP6V0A2, ATPAF2, ATRX, B3GALT6, B3GAT3, B3GLCT, B4GALT7, B9D1, B9D2, BAG3, BAZ1B, BBS1, BBS10, BBS12, BBS2, BBS4, BBS5, BBS7, BBS9, BCOR, BCR,
BCS1L, BMP2, BMPR2, BOLA3, BPNT2, BRAF, BRCA2, BRIP1, BSCL2, BTK, BUB1, BUB1B, BUB3, C12orf57, C4A, CACNA1D, CALR3, CANT1, CARD9, CAV1, CAV3, CBL, CBS, CC2D2A, CCBE1,
CCDC22, CCDC39, CCDC40, CCND2, CCNQ, CD96, CDKN1C, CEP290, CEP41, CEP57, CFAP298, CFAP53, CFC1, CFTR, CHD7, CHKB, CHL1, CHN1, CHRM3, CHRNA1, CHRNA7, CHRND, CHRNG, CHST14, CHST3,
CISD2, CITED2, CLCN7, CLEC7A, CLIC2, CLIP2, CNTN4, COA5, COG7, COL11A1, COL11A2, COL18A1, COL1A1, COL1A2, COL2A1, COL3A1, COL5A1, COL5A2, COL7A1, COMT, COQ2, COQ9, COX10, COX14, COX20,
COX6B1, COX7B, CPLANE1, CPT1A, CPT2, CRBN, CREBBP, CRELD1, CRKL, CRYAB, CSPP1, CSRP3, CTCF, CTLA4, CTNND2, CYP24A1, D2HGDH, DCAF8, DDX11, DES, DHCR24, DHCR7, DHODH, DLD, DLL3,
DMD, DMPK, DNAAF1, DNAAF11, DNAAF19, DNAAF2, DNAAF3, DNAAF4, DNAAF5, DNAH11, DNAH5, DNAI1, DNAI2, DNAJC19, DNAL1, DNASE1L3, DNMT3A, DOCK6, DOLK, DPM1, DPM3, DSC2, DSE, DSG1, DSG2,
DSP, DTNA, DUSP6, DUX4, DYNC2H1, DYNC2I1, DYNC2I2, ECE1, EFEMP2, EFTUD2, EHMT1, ELAC2, ELN, EMG1, EOGT, EPG5, ERBB3, ERCC4, ESCO2, EVC, EVC2, EXT1, EXT2, EYA4, EZH2,
FADD, FAH, FANCA, FANCB, FANCC, FANCD2, FANCE, FANCF, FANCG, FANCI, FANCL, FANCM, FASTKD2, FAT4, FBLN5, FBN1, FBN2, FBXL4, FEZF1, FGD1, FGF17, FGF20, FGF23, FGF8, FGFR1,
FGFR2, FGFR3, FHL1, FHL2, FIG4, FKRP, FKTN, FLII, FLNA, FLNB, FLRT3, FMR1, FOS, FOXC1, FOXC2, FOXF1, FOXRED1, FRAS1, FREM2, FRG1, FTO, FUCA1, FUZ, FXN, G6PC3,
GAA, GABRD, GALNS, GATA1, GATA3, GATA4, GATA5, GATA6, GATAD1, GBA1, GBE1, GDF1, GDF3, GDF6, GJA1, GJA5, GJB3, GJB4, GLA, GLB1, GLI3, GMPPB, GNAS, GNPTAB, GNPTG,
GNS, GP1BB, GPC3, GPC4, GPC6, GRIP1, GSN, GTF2I, GTF2IRD1, GUSB, GYS1, H19, HADH, HADHA, HADHB, HAMP, HBA1, HBA2, HBB, HCCS, HDAC4, HDAC8, HES7, HESX1, HEXB,
HFE, HGD, HGSNAT, HIBCH, HIRA, HJV, HLA-B, HLA-DPB1, HOXA13, HOXD13, HPGD, HPS1, HRAS, HS6ST1, HSD17B10, HSPG2, HYLS1, IDH2, IDS, IDUA, IFT122, IFT172, IFT27, IFT80, IGBP1,
IGF2, IGFBP7, IL10, IL12B, IL12RB2, IL17F, IL17RA, IL17RD, IL23R, IL6, INPP5E, INVS, IRX5, ITGA8, JAG1, JPH2, JUP, KANSL1, KAT6B, KCNAB2, KCNE5, KCNJ8, KCNQ1OT1, KDM6A, KIF11,
KIF7, KISS1R, KLF1, KMT2D, KRAS, LAMA4, LAMP2, LBR, LDB3, LETM1, LFNG, LIAS, LIG4, LIMK1, LMBR1, LMNA, LRP2, LRP5, LTBP2, LTBP4, LZTFL1, MAP2K1, MAP2K2, MAPK1, MED12,
MED13L, MEFV, MEGF8, MEIS2, MEOX1, MESP2, MGAT2, MGME1, MGP, MID1, MIF, MKKS, MKS1, MLX, MLYCD, MMP14, MMP2, MMUT, MPL, MPLKIP, MPST, MRPL3, MRPL44, MRPS16, MRPS22,
MT-CO1, MT-CO2, MT-CO3, MT-ND1, MT-ND4, MT-ND5, MT-ND6, MT-TE, MT-TF, MT-TH, MT-TK, MT-TL1, MT-TQ, MT-TS1, MT-TS2, MT-TW, MTFMT, MTO1, MYBPC3, MYCN, MYH11, MYH6, MYH7, MYH8, MYL2,
MYL3, MYLK2, MYOT, MYOZ2, MYPN, NAA10, NAGA, NAGLU, NDUFA1, NDUFA11, NDUFAF1, NDUFAF2, NDUFAF3, NDUFAF4, NDUFAF5, NDUFB3, NDUFB9, NDUFS1, NDUFS2, NDUFS3, NDUFS4, NDUFS6, NDUFV1, NDUFV2, NEK1,
NEK8, NELFA, NEU1, NEXN, NF1, NFIX, NIPBL, NKX2-1, NKX2-5, NKX2-6, NOD2, NODAL, NOTCH1, NOTCH2, NPHP1, NPHP3, NR2F2, NRAS, NRXN1, NSD1, NSD2, NSDHL, NSMF, NSUN2, NUBPL,
ODAD1, ODAD2, OFD1, OTX2, PALB2, PAX3, PCCA, PCCB, PCNT, PDE6D, PDGFRA, PDSS1, PET100, PEX1, PEX10, PEX11B, PEX12, PEX13, PEX14, PEX16, PEX19, PEX2, PEX26, PEX3, PEX5,
PEX6, PEX7, PGM1, PHGDH, PHYH, PIEZO2, PIGA, PIGL, PIGN, PIGO, PIGT, PIK3CA, PIK3R2, PITX2, PKD1, PKP2, PLN, PLOD1, PMM2, PNPLA2, POLG, POLR1C, POLR1D, POMT1, POMT2,
PORCN, PQBP1, PRDM16, PRDM5, PRG4, PRKAG2, PRKAR1A, PROK2, PROKR2, PRPS1, PRRX1, PRTN3, PSAT1, PSEN1, PSEN2, PSMB8, PTCH1, PTCH2, PTEN, PTF1A, PTPN11, PTPN14, PTPN22, PUF60, RAB23,
RAB3GAP2, RAD21, RAD51C, RAF1, RAI1, RAPSN, RARB, RB1, RBCK1, RBM10, RBM20, RBM8A, RBP4, RBPJ, RECQL4, RET, RFC2, RIPK4, RIT1, RMND1, RMRP, RNU4ATAC, ROR2, RPGRIP1, RPGRIP1L,
RPL11, RPL15, RPL26, RPL35A, RPL5, RPS19, RPS6KA3, RYR2, SALL1, SALL4, SBDS, SCARB2, SCN5A, SCO2, SDHA, SDHAF1, SELENON, SEMA3A, SEMA3E, SEMA5A, SETBP1, SF3B4, SGCA, SGCB, SGCD,
SGCG, SGSH, SH2B1, SH3PXD2B, SHANK3, SHH, SHOC2, SIM1, SKI, SKIC3, SLC17A5, SLC19A2, SLC22A5, SLC25A20, SLC25A3, SLC25A4, SLC26A2, SLC29A3, SLC2A10, SLCO5A1, SLX4, SMAD3, SMAD4, SMAD6, SMARCA2,
SMARCA4, SMARCB1, SMARCE1, SMC1A, SMC3, SMCHD1, SMN1, SNAP29, SNIP1, SNX10, SNX3, SOS1, SOX10, SOX11, SOX2, SOX3, SOX9, SP110, SP7, SPAG1, SPEG, SPRY4, SRCAP, SSTR5, STAMBP,
STAT1, STAT4, STK4, STRA6, STRADA, SUFU, SULF1, SYNE1, SYNE2, TAB2, TACO1, TACR3, TAF2, TAFAZZIN, TBC1D24, TBL2, TBX1, TBX2, TBX20, TBX22, TBX3, TBX4, TBX5, TBX6, TCAP,
TCIRG1, TCOF1, TCTN1, TCTN2, TCTN3, TFAP2B, TGFB1, TGFB2, TGFB3, TGFBR1, TGFBR2, THOC6, TLL1, TLR4, TMCO1, TMEM126A, TMEM138, TMEM216, TMEM231, TMEM237, TMEM43, TMEM67, TMEM70, TMPO, TNFRSF1A,
TNFSF11, TNNC1, TNNI3, TNNT2, TNXB, TP63, TPI1, TPK1, TPM1, TPM3, TRAF3IP2, TREX1, TRIM32, TRIM37, TRIP11, TRPS1, TSC1, TSC2, TSFM, TTC7A, TTC8, TTN, TTPA, TTR, TWIST1,
TWNK, TXNRD2, UBE3B, UBR1, UFD1, UMPS, UPF3B, VANGL1, VCL, VIPAS39, VPS13A, VPS13B, VPS33B, VWF, WASHC5, WDPCP, WDR11, WDR35, WFS1, WNT5A, WT1, XK, XYLT1, YARS2, ZDHHC9,
ZEB2, ZFPM2, ZIC3, ZMPSTE24, ZMYND10, ZNF423, ZNF469

Link: http://compbio.charite.de/hpoweb/showterm?id=HP:0001627
